immunoglobulin complex
Homo sapiens, Harmonizome dataset COMPARTMENTS Curated Protein Localization Evidence Scores

A protein complex that in its canonical form is composed of two identical immunoglobulin heavy chains and two identical immunoglobulin light chains, held together by disulfide bonds and sometimes complexed with additional proteins. An immunoglobulin complex may be embedded in the plasma membrane or present in the extracellular space, in mucosal areas or other tissues, or circulating in the blood or lymph. (Gene Ontology, GO_0019814)

Set type: cellular component
Association: protein-cellular component associations by integrating evidence from manual literature curation
Measurement: association by literature curation

Genes (8):
IGHA2 IGHA1 JCHAIN IGHM CD79A IGKV3-20 CD79B SYK
